skin muscle
Mus musculus, Alliance of Genome Resources curated wild-type expression

Identifier: EMAPA:35776
Parent terms: is a integumental system muscle; part of skin
Aspect: anatomical structure

Genes expressed here (5):
- Zfp106 (zinc finger protein 106): (TS28, knock-in reporter) PMID:26604141
- Axl (AXL receptor tyrosine kinase): (TS28, knock-in reporter)
- Mc1r (melanocortin 1 receptor): (TS28, RNA in situ) PMID:29316344
- Pitx2 (paired-like homeodomain transcription factor 2): (TS28, knock-in reporter) PMID:17166778
- Tmod1 (tropomodulin 1): (TS28, knock-in reporter) PMID:25721257
